Organism: Homo sapiens
Source: KEA3, NetworKIN library
Content: substrates predicted by NetworKIN

Predicted substrates (27):
- BDNF (brain derived neurotrophic factor)
- CALB2 (calbindin 2)
- CSK (C-terminal Src kinase)
- DYNLL1 (dynein light chain LC8-type 1)
- ETV6 (ETS variant transcription factor 6)
- FOS (Fos proto-oncogene, AP-1 transcription factor subunit)
- FRS2 (fibroblast growth factor receptor substrate 2)
- GRB2 (growth factor receptor bound protein 2)
- HPSE (heparanase)
- IRS1 (insulin receptor substrate 1)
- IRS2 (insulin receptor substrate 2)
- IRS4 (insulin receptor substrate 4)
- JUN (Jun proto-oncogene, AP-1 transcription factor subunit)
- KIDINS220 (kinase D interacting substrate 220)
- MAPK1 (mitogen-activated protein kinase 1)
- MAPK3 (mitogen-activated protein kinase 3)
- NGFR (nerve growth factor receptor)
- NTRK1 (neurotrophic receptor tyrosine kinase 1)
- NTRK3 (neurotrophic receptor tyrosine kinase 3)
- NTS (neurotensin)
- PLCG2 (phospholipase C gamma 2)
- PTPN1 (protein tyrosine phosphatase non-receptor type 1)
- RASGRF1 (Ras protein specific guanine nucleotide releasing factor 1)
- SH2B2 (SH2B adaptor protein 2)
- SH2B3 (SH2B adaptor protein 3)
- SHC3 (SHC adaptor protein 3)
- SQSTM1 (sequestosome 1)

Kinase: TRKC (neurotrophic receptor tyrosine kinase 3)
